GO term: Cul2-RING ubiquitin ligase complex
Species: Danio rerio
Database: Gene Ontology annotations
Description: A ubiquitin ligase complex in which a cullin from the Cul2 subfamily and a RING domain protein form the catalytic core; substrate specificity is conferred by an elongin-BC adaptor and a SOCS/BC box protein.
Identifier: GO:0031462
Synonyms: CDL2 complex; CRL2 complex; cullin-RING ligase 2
Parent terms: is a cullin-RING ubiquitin ligase complex
Aspect: cellular component
Evidence codes: IBA biological aspect of ancestor; IEA electronic annotation; ISS sequence or structural similarity

Genes annotated directly (4):
- arih1 (ariadne ubiquitin-conjugating enzyme E2 binding protein homolog 1 (Drosophila)): colocalizes with, ISS
- cul2 (cullin 2): part of, IBA; IEA
- fem1a (fem-1 homolog a): part of, ISS
- fem1c (fem-1 homolog c): part of, ISS

Genes annotated directly: part of, IBA (4):
zswim5, zswim8, zyg11, zyg11l
